GO term: DNA polymerase activity
Species: Xenopus tropicalis
Database: Gene Ontology annotations
Description: Catalysis of the reaction: a 2'-deoxyribonucleoside 5'-triphosphate + DNA(n) = diphosphate + DNA(n+1).
Identifier: GO:0034061
Parent terms: is a nucleotidyltransferase activity; is a catalytic activity, acting on DNA
Child terms with annotated genes: DNA-directed DNA polymerase activity (21); DNA nucleotidylexotransferase activity (1); RNA-directed DNA polymerase activity (12)
Aspect: molecular function
Evidence codes: IEA electronic annotation

Genes annotated directly: enables, IEA (4):
- dntt (DNA nucleotidylexotransferase)
- polb (polymerase (DNA directed), beta)
- poll (polymerase (DNA) lambda)
- polm (DNA polymerase mu)

Further genes annotated to more specific terms (28):
LOC101734517, LOC105945465, LOC108647426, LOC116406901, LOC116407696, LOC116408836, LOC116409665, LOC116409826, LOC116410219, LOC116410834, pola1, pold1, pold3, pole, polg, polh, poli, polk, poln, polq, primpol, rev1, rev3l, rtl1, tep1,
terf1, terf2, tert
